Organism: Homo sapiens
Source: Rat Genome Database disease ontology annotations
Evidence codes: EXP inferred from experiment; IAGP association of genotype and phenotype; ISS sequence or structural similarity

Genes annotated directly (2):
- HEPACAM (hepatic and glial cell adhesion molecule): EXP from CTD; IAGP from ClinVar; IAGP from ClinVar PMID:25741868; 2 more
- MLC1 (modulator of VRAC current 1): EXP from CTD PMID:11254442; IAGP from ClinVar; IAGP from ClinVar PMID:11254442; 12 more

Further genes annotated to more specific terms (2):
GPRC5B, AQP4

Disease: megalencephalic leukoencephalopathy with subcortical cysts
A leukodystorphy characterized by infantile-onset macrocephaly, often with mild neurologic signs at presentation (such as mild motor delay), which worse with time, leading to poor ambulation, falls, ataxia, spasticity, increasing seizures and cognitive decline.
Identifier: DOID:0080315
Synonyms: infantile leukoencephalopathy and megalencephaly; leukoencephalopathy with swelling and a discrepantly mild course; leukoencephalopathy with swelling and cysts; LVM; megalencephalic leukodystrophy megalencephaly-cystic leukodystorphy syndrome; megalencephaly-cystic leukodystrophy
Parent terms: is a leukodystrophy; is a Cysts; is a Hereditary Central Nervous System Demyelinating Diseases
Child terms with annotated genes: megalencephalic leukoencephalopathy with subcortical cysts 1 (2); megalencephalic leukoencephalopathy with subcortical cysts 2B (1); megalencephalic leukoencephalopathy with subcortical cysts 2A (1); Megalencephalic Leukoencephalopathy with Subcortical Cysts 3 (1); Megalencephalic Leukoencephalopathy with Subcortical Cysts 4 (1)
